Organism: Homo sapiens
Source: Harmonizome dataset HMDB Metabolites of Enzymes
Set type: metabolite
Association: protein-metabolite associations by manual literature curation
Measurement: association by literature curation

Genes (34):
- APOA1 (apolipoprotein A1)
- APOA4 (apolipoprotein A4)
- APOA5 (apolipoprotein A5)
- APOB (apolipoprotein B)
- APOC3 (apolipoprotein C3)
- APOE (apolipoprotein E)
- CD36 (CD36 molecule (CD36 blood group))
- CEL (carboxyl ester lipase)
- CES1 (carboxylesterase 1)
- CETP (cholesteryl ester transfer protein)
- CPT1A (carnitine palmitoyltransferase 1A)
- CPT1B (carnitine palmitoyltransferase 1B)
- CPT2 (carnitine palmitoyltransferase 2)
- DGAT1 (diacylglycerol O-acyltransferase 1)
- DGAT2 (diacylglycerol O-acyltransferase 2)
- LIPA (lipase A, lysosomal acid type)
- LIPC (lipase C, hepatic type)
- LIPE (lipase E, hormone sensitive type)
- LIPF (lipase F, gastric type)
- LIPG (lipase G, endothelial type)
- LPL (lipoprotein lipase)
- MGLL (monoglyceride lipase)
- MOGAT1 (monoacylglycerol O-acyltransferase 1)
- MOGAT2 (monoacylglycerol O-acyltransferase 2)
- MOGAT3 (monoacylglycerol O-acyltransferase 3)
- MTTP (microsomal triglyceride transfer protein)
- P4HB (prolyl 4-hydroxylase subunit beta)
- PLB1 (phospholipase B1)
- PNLIP (pancreatic lipase)
- PNLIPRP1 (pancreatic lipase related protein 1)
- PNLIPRP2 (pancreatic lipase related protein 2 (gene/pseudogene))
- PNPLA3 (patatin like domain 3, 1-acylglycerol-3-phosphate O-acyltransferase)
- PNPLA4 (patatin like domain 4, phospholipase and triacylglycerol lipase)
- SLC27A1 (solute carrier family 27 member 1)

Gene set: TG(18:4(6Z,9Z,12Z,15Z)/20:4(8Z,11Z,14Z,17Z)/22:5(7Z,10Z,13Z,16Z,19Z))
Link: http://www.hmdb.ca/metabolites/HMDB55510
